progressive myoclonus epilepsy 1B
Homo sapiens, Rat Genome Database disease ontology annotations

An Unverricht-Lundborg syndrome that has material basis in homozygous or compound heterozygous mutation in the PRICKLE1 gene on chromosome 12q12.

Identifier: DOID:0111448
Synonyms: Epilepsy, progressive myoclonic 1B; EPM1B; Pme with Ataxia; PRICKLE1-RELATED CONDITION; PRICKLE1-related progressive myoclonic epilepsy with ataxia; PRICKLE1-related progressive myoclonus epilepsy with ataxia
Parent terms: is a autosomal recessive disease; is a Unverricht-Lundborg syndrome; is a Ataxia
Evidence codes: EXP inferred from experiment; IAGP association of genotype and phenotype; ISS sequence or structural similarity

Genes annotated directly (1):
- PRICKLE1 (prickle planar cell polarity protein 1): EXP from CTD; IAGP from ClinVar; IAGP from OMIM; 12 more
